Organism: Homo sapiens
Source: Gene Ontology annotations
Aspect: cellular component
Evidence codes: IBA biological aspect of ancestor; IDA direct assay; IEA electronic annotation

Genes annotated directly (9):
- GTF2A1: part of, IDA PMID:8224850
- GTF2H3: part of, IDA PMID:27193682
- POLR2M (RNA polymerase II subunit M): part of, IDA PMID:22231121
- RECQL5 (RecQ like helicase 5): part of, IDA PMID:22231121
- RPAP2 (RNA polymerase II associated protein 2): part of, IDA PMID:22231121
- RPRD1A (regulation of nuclear pre-mRNA domain containing 1A): part of, IDA PMID:22231121; IEA
- RPRD1B (regulation of nuclear pre-mRNA domain containing 1B): part of, IDA PMID:22231121; IEA
- RPRD2 (regulation of nuclear pre-mRNA domain containing 2): part of, IDA PMID:22231121
- TAF10 (TATA-box binding protein associated factor 10): part of, IEA

Genes annotated directly: part of, IBA (4):
- GTF2B
- ERCC3 (ERCC excision repair 3, TFIIH core complex helicase subunit)
- BRF1
- BRF2

GO term: transcription preinitiation complex
A protein-DNA complex composed of proteins binding promoter DNA to form the transcriptional preinitiation complex (PIC), the formation of which is a prerequisite for transcription.
Identifier: GO:0097550
Synonyms: DNA-templated transcriptional preinitiation complex; transcriptional pre-initiation complex; transcriptional preinitiation complex
Parent terms: is a protein-DNA complex
